regulation of plasma membrane bounded cell projection organization
Drosophila melanogaster, Gene Ontology annotations

Any process that modulates the frequency, rate or extent of a process involved in the formation, arrangement of constituent parts, or disassembly of plasma membrane bounded cell projections.

Identifier: GO:0120035
Parent terms: is a regulation of cell projection organization
Regulates: regulates plasma membrane bounded cell projection organization
Child terms with annotated genes: regulation of neuron projection development (115); regulation of microvillus organization (1); regulation of plasma membrane bounded cell projection assembly (55); regulation of lamellipodium organization (19)
Aspect: biological process
Evidence codes: IEA electronic annotation

Genes annotated directly: involved in, IEA (5):
N trol CadN stan kug

Further genes annotated to more specific terms (159):
Hr51, Cep97, Wnt5, Fitm, Ppt1, Ythdf, bif, RhoGEF2, mora, nudE, Rtca, fz2, nudC, aPKC, Pak, Pi3K92E, kat-60L1, trc, kon, Akt, Vang, TBPH, Efhc1.1, pk, tutl,
kra, eve, Dlic, raptor, fz, mir-124, robo1, Rab35, Arpc1, CG3213, stj, Archease, sav, Rheb, lva, ham, vvl, HSPC300, Arp2, par-6, Lar, G9a, mas, ringer, mmy,
NetB, Flo2, HUWE1, Kr-h1, PpN58A, fra, C3G, Rok, Mipp1, Fmr1, Rac2, Pp1-Y1, ssh, Lis-1, Efhc1.2, babos, btl, Gorab, DAAM, spict, pico, pros, AMPKalpha, CG15456, mav,
Hecw, C1GalTA, DCTN1-p150, Elp3, dia, spas, CG8851, baz, PlexB, Trim9, twf, trio, Ret, tsr, psidin, Lrrk, Naus, Imp, Abi, Sar1, PsGEF, Hasp, Cdc42, GM130, cv-c,
Adf1, CG32066, CaMKII, atl, Pten, mir-ban, SCAR, Seipin, HDAC1, Pp1-Y2, Rab1, mTor, hep, sif, cpb, Tm1, Arp3, fry, shot, ss, Rho1, stol, Pak3, HDAC6, LRP1,
Galphaf, RhoGAPp190, unc-104, rictor, Shc, dar1, lola, chic, dsh, Cnb, comm, Dscam1, Xbp1, PpD5, Abl, NetA, PpD6, kn, Cyfip, tap, Rac1, futsch, S6k, Sec23, Rop,
wts, Nedd4, ena, cpa, pbl, CG7218, CG9288, LIMK1, Cad99C
